# 3-Hydroxyacyl-CoA Dehydrogenase Deficiency

Organism: Rattus norvegicus
Source: Rat Genome Database disease ontology annotations
Evidence codes: ISO sequence orthology

Genes annotated directly (1):
- Hadh (hydroxyacyl-CoA dehydrogenase): ISO from CTD; ISO from OMIM; ISO from ClinVar PMID:16199547

Identifier: DOID:9001715
Synonyms: 3-Alpha-Hydroxyacyl-Coenzyme A Dehydrogenase Deficiency; 3-Hydroxyacyl-Coenzyme A Dehydrogenase Deficiency; DEFICIENCY OF 3-HYDROXYACYL-COA DEHYDROGENASE; HAD Deficiency; HADH Deficiency; HADHSC Deficiency
Parent terms: is a inherited metabolic disorder
